Set: Immunodeficiency with hyper IgM type 4
Species: Homo sapiens
Database: Enrichr library Rare Diseases AutoRIF Gene Lists
Set type: genes associated with a disease
Resource: https://amp.pharm.mssm.edu/geneshot/

Genes (32):
CD80, CD69, BTK, STAT3, KIT, HLA-B, PSMG2, AICDA, C2, EDA, CRP, CD40LG, RPE, IL10, CD40, C3, HLA-A, CD5, SRI, CD4, IKBKB, CD86, CD19, ERG, ARC,
SCT, CD34, UNG, IL2, GLA, HLA-DRB1, IKBKG
